Organism: Mus musculus
Source: Mouse Genome Informatics, Mammalian Phenotype annotations of single-gene genotypes

Genes whose perturbation gives this phenotype (5):
- Foxf2 (forkhead box F2): Foxf2<W174R>/Foxf2<+> PMID:22022403
- Lmx1b (LIM homeobox transcription factor 1 beta): Lmx1b<tm1Rjo>/Lmx1b<tm1Rjo> PMID:10660670
- Lyst (lysosomal trafficking regulator): Lyst<bg-J>/Lyst<bg-J> PMID:19029039
- Tgfb2 (transforming growth factor, beta 2): Tgfb2<tm1Doe>/Tgfb2<tm1Doe> PMID:11784073
- Tyrp1 (tyrosinase-related protein 1): Tyrp1<isa>/Tyrp1<isa> PMID:10192392

Further genes annotated to more specific terms (5):
Col18a1, Foxc1, Foxc2, Lgr4, Mitf

Phenotype: abnormal iris stroma morphology
any structural anomaly of the lamellated vascular connective tissue of the iris
Identifier: MP:0005208
Synonyms: abnormal stroma iridis
Parent terms: is a abnormal iris morphology
Child terms with annotated genes: abnormal iris stromal pigmentation (2); iris stroma hypoplasia (4)
